Organism: Drosophila melanogaster
Source: FlyEnrichr library GO Biological Process GeneRIF Predicted zscore
Set type: genes predicted for the term from their co-expression with genes already linked to it

Genes (54):
- alpha-Cat (alpha Catenin)
- bou (boudin)
- bowl (brother of odd with entrails limited)
- cer (crammer)
- ci (cubitus interruptus)
- Cip4 (Cdc42-interacting protein 4)
- cni (cornichon)
- CSN8 (COP9 signalosome subunit 8)
- Dbp80 (Dead box protein 80)
- Dlish (Dachs ligand with SH3s)
- dpp (decapentaplegic)
- Dredd (Death related ced-3/Nedd2-like caspase)
- e(y)2 (enhancer of yellow 2)
- Egfr (Epidermal growth factor receptor)
- Eph (Eph receptor tyrosine kinase)
- Ephrin (ephrin)
- exd (extradenticle)
- fz2 (frizzled 2)
- Gfat1 (Glutamine:fructose-6-phosphate aminotransferase 1)
- GILT1 (Gamma-interferon-inducible lysosomal thiol reductase 1)
- Gli (Gliotactin)
- GNBP3 (Gram-negative bacteria binding protein 3)
- GstO2 (Glutathione S transferase O2)
- Idgf1 (Imaginal disc growth factor 1)
- Inx2 (Innexin 2)
- Inx3 (Innexin 3)
- Lac (Lachesin)
- Lapsyn (Leucine-rich repeat activity-regulated protein at synapses)
- loj (logjam)
- mav (maverick)
- mew (multiple edematous wings)
- mTTF (mitochondrial transcription termination factor)
- noc (no ocelli)
- Nrx-IV (Neurexin IV)
- ogre (optic ganglion reduced)
- pho (pleiohomeotic)
- PlexB (Plexin B)
- pyd3 (pyd3)
- rl (rolled)
- RNaseX25 (Ribonuclease X25)
- Sf3b5 (Splicing factor 3b subunit 5)
- shf (shifted)
- sinu (sinuous)
- Sps2 (Selenophosphate synthetase 2)
- stck (steamer duck)
- tkv (thickveins)
- tld (tolloid)
- TotA (Turandot A)
- tsl (torso-like)
- Ufm1 (Ubiquitin-fold modifier 1)
- vari (varicose)
- wg (wingless)
- Yeti (yeti)
- Zyx (Zyxin)

Set: response to cytokine (GO:0034097)
